Gene set: MP_ABNORMAL_ENTEROCYTE_PHYSIOLOGY
Species: Mus musculus
Database: MSigDB 2026.2.Mm, Mammalian Phenotype Ontology
Description: any functional anomaly of the epithelial cells that have an apical plasma membrane folded into microvilli to provide ample surface for the absorption of nutrients from the intestinal lumen
Exact source: MP:0008882

Members (54):
Mad2l2, Tlr4, Lepr, Dnajc27, Cdhr5, Tnfaip8, Gatm, Dcc, Esr2, Terc, Myc, Pls1, Ndst4, Aida, Vipr1, Rnf186, Thra, Misp, Mir139, Cdh1, Man2c1, Atp5if1, Map3k8, Fpr2, Muc2,
Myd88, Cldn15, Ticam1, Nlrp6, Tgfb3, Muc13, Clock, Sting1, Hprt1, Nrip1, Adam17, Tmpo, Tgfb2, Fads1, Btbd8, Guca2a, Epcam, B3gnt6, Arhgap17, Sav1, Slc24a3, Apc, Trp53, Rasa1, Vsig4,
Prap1, Tmem258, Itgb4, Tcf7l2
